negative regulation of cytoplasmic translational initiation in response to stress
Candida parapsilosis CDC317, Gene Ontology annotations

Any process that stops, prevents or reduces the rate of cytoplasmic translation initiation as a result of a stimulus indicating the organism is under stress.

Identifier: GO:1990625
Parent terms: is a negative regulation of translation in response to stress; is a negative regulation of translational initiation in response to stress; is a negative regulation of cytoplasmic translational initiation; is a regulation of cytoplasmic translational initiation in response to stress
Aspect: biological process
Evidence codes: IEA electronic annotation

Genes annotated directly (3):
- HOG1 (mitogen-activated protein kinase): acts upstream of or within, IEA
- DED1 (DEAD-box ATP-dependent RNA helicase): acts upstream of or within, IEA
- GCN2 (serine/threonine-protein kinase): acts upstream of or within, IEA
